Organism: Homo sapiens
Source: Enrichr library Rummagene signatures
Set type: gene sets mined from supplementary tables of open-access papers
Resource: https://rummagene.com/

Labelled down (467):
ABCA13 ABCB11 ABCC2 ABCC3 ABLIM3 ACER2 ACKR3 ACSBG1 ACSL5 ACTA2 ACTBL2 ACTG2 ACVRL1 ACY3 ADAMTS14 ADAMTS16 ADGRG2 ADHFE1 AGR2 ALCAM ALDH1A2 ALOX15B ALOX5 ALOX5AP ALOXE3
ALS2CL AMIGO2 AMPD3 ANGPTL4 ANK1 ANKRD1 ANKRD42 ANPEP ANTXR2 AOX1 APOL1 APOL2 APOL3 APOL4 ARAP2 ARC ARHGAP26 ARHGDIB ARID3B ARL4C ARNT2 ARSI ASB2 ATL1 ATP8B1
B3GNT3 BAMBI BCO2 BIRC3 BMERB1 BTC BTG2 CAPN5 CARNS1 CBFA2T3 CCL5 CCN3 CD177 CD22 CD82 CDC14A CDC14B CDC14C CDC42EP3 CDKN1A CDKN2A CDKN2B CEACAM1 CEACAM21 CEACAM5
CEACAM6 CEACAM7 CEMIP CFAP70 CHD5 CHRDL2 CHST7 CLCN4 CLDN1 CLDN9 CLGN CLIC3 CLSTN2 CMKLR2 COL11A2 COL17A1 COL5A3 COL6A2 CPLANE2 CRACDL CREG2 CRYBG1 CRYBG2 CST6 CTSS
CXCL11 CYB5R2 CYP4X1 CYSRT1 DACT1 DAPK2 DDIT3 DDO DENND2C DENND2D DHRS2 DHRS9 DHX58 DISC1 DKK1 DKK3 DLL1 DNAAF8 DNAH3 DOCK2 DOCK3 DRGX DUSP10 DUSP5 DUSP6
DYSF EBI3 ECM1 ECM2 EEIG1 EEPD1 EFEMP2 EFR3B ELAPOR1 ELFN2 EMP1 ENC1 EOMES EPGN EPHB3 EPS8 EREG ETV4 ETV5 EVA1A F13A1 F3 FAM24A FAM24B FAP
FBLN2 FBN1 FGF1 FGFR1 FLRT1 FNIP2 FOSL1 FOXL1 FOXQ1 FST FXYD3 FYB1 GAD1 GADD45A GBP1 GBP2 GBP3 GCNT1 GCNT3 GDF15 GEM GFPT2 GGT5 GIPR GJB5
GLDN GLIPR1 GOLGA7B GPNMB GPR3 GPR87 GPRC5B GREM1 GRK4 GSG1 H4C1 H4C11 H4C12 H4C13 H4C14 H4C15 H4C16 H4C2 H4C3 H4C4 H4C5 H4C6 H4C8 H4C9 HAS3
HHAT HIVEP3 HKDC1 HMGA2 HRH1 HRK HSD17B14 HTR3A IDO1 IDS IER3 IFI44 IFIT2 IFIT3 IFT74 IGFBP1 IGFBP6 IGFBP7 IGSF9B IL1B IL1RN IL24 IL34 IL7R INHBA
INHBB INPP4B INPP5D IQCN IRAK2 ISG15 ITGA5 ITGA6 ITGAM ITGAX ITGB3 ITGB4 ITGBL1 ITK JAG1 JCAD JUN KALRN KBTBD8 KCP KIAA1549L KISS1 KLHDC7A KMO KRT33A
KRT78 KRT9 LAMC2 LAPTM5 LBH LETM2 LGALS9 LGALS9B LGALS9C LHX1 LIF LIPG LIPH LMCD1 LMO2 LMX1B LOXL4 LPXN LRRC7 LTBP2 LY6D LY96 LYPD3 LYST MAFB
MAFF MAOA MAP7D2 MAPK8IP2 MARCHF3 MARCHF4 MARCO MDGA1 MEAK7 MFGE8 MICAL2 MOK MPP1 MRPS24 MST1R MUC5AC MYH15 MYO1G NAV3 NCF2 NECAB2 NECTIN4 NFATC2 NIPAL1 NKX1-2
NLRP1 NTN4 NTSR1 OAS1 OAS2 OASL OCLN ONECUT2 OTUD1 PADI1 PAG1 PAMR1 PAPSS2 PCDH1 PDGFB PDZD2 PDZK1IP1 PEAR1 PECAM1 PFKFB4 PGBD5 PGF PHETA1 PHLDA1 PID1
PITPNM3 PKIB PLAU PLB1 PLCB4 PLEKHA6 PLK3 PLXNA2 PPP1R14C PPP1R3G PPP2R2B PRKCH PRR15 PRSS22 PSCA PSG1 PSG3 PSG4 PSG6 PSG7 PSG8 PSG9 PTAFR PTGER4 PTGES
PTPRR RAB27B RAB3B RAB7B RAC2 RAPGEF3 RASD1 RASGRF1 RBP4 RHCG RHEBL1 RIGI RIPK4 RNF144B RNF223 RNF224 ROR1 RPS6KA2 RRAD RRAGD RSPO3 RUNX2 S100A2 S100A3 S100A9
SARDH SAT1 SBK3 SCIN SDR16C5 SEC14L2 SEMA3D SERPINB7 SERPINB8 SERPINE1 SERPINE2 SH3TC2 SHC3 SHC4 SHISA2 SLA SLC12A8 SLC16A2 SLC22A23 SLC25A27 SLC34A3 SLC9A3 SLC9A7 SLCO2A1 SLIT2
SOCS1 SOX9 SPHK1 SPOCD1 SPOCK1 SPRY4 SPTBN4 SPTBN5 SPTLC3 SQOR SRPX2 SSTR1 STC1 STRIP2 STYK1 SUN3 SUSD3 SYNE3 SYTL2 TBC1D2 TBX2 TCERG1L TEX29 TFEC TG
TGFBI TGM2 TINAGL1 TIPE3 TMEM151A TMEM154 TMEM156 TMEM158 TMEM255B TNC TNFAIP3 TNFAIP6 TNFRSF1B TNFSF15 TNIK TNXA TNXB TOX2 TRAF1 TRANK1 TRPV3 TSPAN10 TSPAN5 TSPAN8 TTC9
UBA7 UBASH3B ULBP1 ULBP2 ULBP3 UNC13A VGF WFDC3 WIPF3 XCL1 XCL2 ZNF486 ZNF506 ZNF679 ZNF722 ZNF735 ZSWIM4

Set: PMC10142227-12967 2023 4126 MOESM5 ESM.xlsx-log 2 Down-Gene Id
Study: PMC10142227
